# tRNA-specific adenosine-34 deaminase activity

Organism: Xenopus laevis
Source: Gene Ontology annotations
Aspect: molecular function
Evidence codes: IEA electronic annotation

Catalysis of the reaction: adenosine34 in tRNA + H2O + H+ = inosine34 in tRNA + NH4+.

Genes annotated directly (1):
- adat2.L (adenosine deaminase, tRNA-specific 2 L homeolog): enables, IEA

Identifier: GO:0052717
Synonyms: tRNA(Ala)-A34 deaminase activity
Parent terms: is a tRNA-specific adenosine deaminase activity
